Cell type: Natural killer cell, Nose
Species: Homo sapiens
Database: CellMarker 2.0
Cell Ontology: CL:0000623
Papers: The 19 identified clusters belonged to the following major cell subtypes as identified by signature genes (Figures 2C–M): seven T-cell clusters (CD3D+; TC1–TC6 and regulatory T cells (Treg); Figures 2C, D), two natural killer cell clusters (NCAM-1+ and KLRD1+; NK1-2; Figures 2C–F), innate lymphoid cells type 2 (IL7R+/CD3D−; ILC2; Figure 2C), B cells (CD79A+; BC; Figures 2C, G), proliferating lymphocytes (MKI67+; proLy; Figures 2C, H),. Frontiers in immunology 2022 (PMID 35418991)
Tissue: Nose
Condition: normal

Marker genes (2):
- KLRD1 (killer cell lectin like receptor D1): experiment (PMID 35418991)
- NCAM-1: experiment (PMID 35418991)
